Organism: Sus scrofa
Source: Gene Ontology annotations
Aspect: molecular function
Evidence codes: IBA biological aspect of ancestor; IEA electronic annotation

Genes annotated directly: enables, IEA (48):
- A0A287AA37
- AGAP1 (ArfGAP with GTPase domain, ankyrin repeat and PH domain 1)
- ANXA9 (annexin A9)
- APOB (apolipoprotein B)
- APOH (apolipoprotein H)
- ARHGAP26 (Rho GTPase activating protein 26)
- ARHGAP35 (Rho GTPase activating protein 35)
- ARHGAP44 (Rho GTPase activating protein 44)
- BAD (BCL2 associated agonist of cell death)
- BAIAP2L2 (BAR/IMD domain containing adaptor protein 2 like 2)
- BAIAP3 (BAI1 associated protein 3)
- BSCL2 (BSCL2 lipid droplet biogenesis associated, seipin)
- DGKA (diacylglycerol kinase alpha)
- DYSF (dysferlin)
- EPDR1 (ependymin related 1)
- F10 (coagulation factor X)
- F3 (coagulation factor III, tissue factor)
- HIP1 (huntingtin interacting protein 1)
- HIP1R (huntingtin interacting protein 1 related)
- JAG1 (jagged canonical Notch ligand 1)
- MYOF (myoferlin)
- NME4 (NME/NM23 nucleoside diphosphate kinase 4)
- NR5A1 (nuclear receptor subfamily 5 group A member 1)
- NR5A2 (nuclear receptor subfamily 5 group A member 2)
- PICALM (phosphatidylinositol binding clathrin assembly protein)
- PON1 (paraoxonase 1)
- PREX1 (phosphatidylinositol-3,4,5-trisphosphate dependent Rac exchange factor 1)
- PRKCI (protein kinase C iota)
- PSAP (prosaposin)
- PSD (pleckstrin and Sec7 domain containing)
- PTAFR (platelet activating factor receptor)
- RASA2 (RAS p21 protein activator 2)
- SLC9A1 (solute carrier family 9 member A1)
- SNAP91 (synaptosome associated protein 91)
- SNCA (synuclein alpha)
- SPTB (spectrin beta, erythrocytic)
- SPTBN1 (spectrin beta, non-erythrocytic 1)
- SPTBN2 (spectrin beta, non-erythrocytic 2)
- SPTBN4 (spectrin beta, non-erythrocytic 4)
- SYT1 (synaptotagmin 1)
- SYTL3 (synaptotagmin like 3)
- SYTL4 (synaptotagmin like 4)
- SYTL5 (synaptotagmin like 5)
- TICAM2 (TIR domain containing adaptor molecule 2)
- TREM2 (triggering receptor expressed on myeloid cells 2)
- UNC13A (unc-13 homolog A)
- UNC13B (unc-13 homolog B)
- UNC13C (unc-13 homolog C)

Genes annotated directly: enables, IBA (26):
PLA2G10, OC90, NUP35, APOA4, PACSIN2, PACSIN3, GLE1, EPN1, PLA2G2C, PLA2G2E, P04416, EPN3, PLA2G2F, A0A5G2R3N8, PLA2G5, APOA1, ARFIP1, BIN1, PLEKHA2, PLA2G1B, NUP62, DAPP1, PLA2G2D, ENTHD1, MTSS1,
CLINT1

Genes annotated directly: enables, IBA; IEA (10):
AMPH, APOA5, APOC3, APOE, APOM, BIN2, PACSIN1, PLA2G2A, SYT14, SYT16

Further genes annotated to more specific terms (228):
NME3, PCYT1A, SNX13, PLCD1, ADAP1, PITPNC1, GLTPD2, SYT9, PHLDA3, SNX19, CIDEB, ANXA10, CYTH3, RUBCNL, WIPI2, UQCC3, C1QC, SYT10, RASGRP1, MFGE8, IQGAP2, A0A4X1VC33, AVIL, CHMP2A, TLN1,
ADAP2, DAB2IP, CLVS2, SNX20, SDCBP2, ANXA13, LANCL2, HSPA8, DENND1B, THBS1, C1QA, RUFY4, MICALL1, KCNQ1, ANXA1, OSBPL10, CPNE2, CPNE1, GSDMD, A0A287ASP1, SNX22, FUNDC2, SNX18, MYO1G, FGD2,
CPNE9, PHLDA2, STING1, CIDEA, ANXA8, TRIM3, AXL, IGHM, GPR12, FER1L6, VDAC2, SNX27, SAP30L, ANXA2, LOC100522401, MAP1LC3C, FRMPD2, RAPGEF2, APPL2, SNX21, SNX9, CPNE3, SYT5, ATG2B, FCHSD2,
CPNE4, FERMT2, WDFY3, SYT3, SYT2, PHLDA1, ZFYVE9, PLA2G4F, PLEKHA4, OGT, ARAP1, CPNE6, LDLRAP1, RACGAP1, ANXA6, ARHGAP9, GABARAPL2, EEA1, SYT8, IQGAP1, TPP1, CAVIN2, LOC100525311, FRMPD4, WIPI1,
ANXA4, BBS5, HAVCR1, PLA2G4E, DNM1, ATP13A2, ATG2A, KCNJ1, JCHAIN, CGAS, C2CD5, TRIM72, SPATA18, PLEK2, LOC100621260, OSBP, GSDMB, SYT4, DENND1A, LOC100625711, FCHSD1, KLHL17, ZFYVE16, TIMD4, ARAP2,
PITPNM1, GAS6, EXOC7, EXOC1, SNX11, ZFYVE19, STOML2, ARHGAP32, NF1, PITPNM2, PLA2G4B, PLEKHB2, VIL1, SNX4, PIRT, ESYT3, GRAMD2A, ARAP3, DPEP1, ZFYVE26, CLN6, BTK, ALOX15, MAPKAP1, ABCA1,
ZFYVE28, PLEKHA5, TULP1, ANXA7, AMER2, SERPINA5, PITPNB, ESYT2, OSBPL5, PLA2G4D, GSDME, ADGRB1, GLTP, KIF16B, GOLPH3L, COMMD1, PLCZ1, PPT1, TECPR1, SYT13, VPS36, FZD7, GPR119, PITPNA, DEPTOR,
OSBPL8, ARRB1, LOC100627175, LOC102165484, ANXA5, ESYT1, TWF2, RS1, SNX24, VILL, SESTD1, RNF34, SFTPD, PNPLA3, TPCN2, SNX14, SNX10, KCNJ2, SYT7, GSN, MARK1, CPNE5, PIGU, LPAR4, TPCN1,
PLEKHA3, OBSCN, GRAMD1B, PLEKHA8, CAPG, RCSD1, AMER1, SVIL, CLVS1, FLII, DNM2, SYT12, RBSN, RAPGEF6, SCIN, PCTPA, A0A287B9Q7, RAG2, GBF1, GOLPH3, ANXA11, LOC100151870, GPAA1, CPNE8, GSDMA,
WDR45, ANKFY1, MYO10

GO term: phospholipid binding
Binding to a phospholipid, a class of lipids containing phosphoric acid as a mono- or diester.
Identifier: GO:0005543
Parent terms: is a lipid binding
Child terms with annotated genes: phosphatidylserine binding (38); calcium-dependent phospholipid binding (44); 1-phosphatidylinositol binding (10); phosphatidylethanolamine binding (8); phosphatidylcholine binding (22); GPI anchor binding (3); lysophosphatidic acid binding (6); phosphatidic acid binding (17); phosphatidylglycerol binding (9); phosphatidylinositol phosphate binding (134); ceramide 1-phosphate binding (3)
